# metal resistance: increased (cadmium sulfate)

Organism: Saccharomyces cerevisiae S288C
Source: Saccharomyces Genome Database phenotype annotations

Genes whose perturbation gives this phenotype (5):
- CAD1 (Cad1p): overexpression, classical genetics PMID:8360174
- GRX2 (dithiol glutaredoxin GRX2): null, classical genetics PMID:17996374
- PCA1 (cation-transporting P-type ATPase PCA1): gain of function, classical genetics PMID:10743563
- PRX1 (thioredoxin peroxidase PRX1): overexpression, classical genetics, minimal medium PMID:19332553
- YAP1 (DNA-binding transcription factor YAP1): overexpression, classical genetics PMID:8360174

Parent terms: is a metal resistance: increased
